Organism: Mus musculus
Source: miEAA, NPInter mature

microRNAs (12):
- mmu-miR-125a-3p
- mmu-miR-143-3p
- mmu-miR-186-3p
- mmu-miR-1941-3p
- mmu-miR-1966-5p
- mmu-miR-1970
- mmu-miR-203-3p
- mmu-miR-465a-3p
- mmu-miR-465b-3p
- mmu-miR-465c-3p
- mmu-miR-599
- mmu-miR-762

microRNA set: Sp2
